Organism: Danio rerio
Source: ZFIN single-gene phenotypes, by affected structure or process
Aspect: zebrafish anatomy

Genes whose perturbation gives this phenotype (3):
- gli2b (GLI family zinc finger 2b): (increased amount) WT + MO3-gli2b ZDB-PUB-081217-8
- eya1 (EYA transcriptional coactivator and phosphatase 1): (absent) eya1<t22744/t22744> ZDB-PUB-040202-1
- greb1 (growth regulating estrogen receptor binding 1): (decreased amount) greb1<zf1050/zf1050> ZDB-PUB-170614-5

Phenotype: thyroid stimulating hormone secreting cell
A basophil cell of the anterior pituitary that produces thyroid stimulating hormone, thyrotrophin.
Identifier: ZFA:0009218
Synonyms: beta-basophil; thyrotrope; thyrotroph
Parent terms: is a anatomical entity; is a peptide hormone secreting cell; part of proximal pars anterior
